lipid antigen binding
Mus musculus, Gene Ontology annotations

Binding to a lipid antigen.

Identifier: GO:0030882
Parent terms: is a antigen binding; is a lipid binding
Child terms with annotated genes: endogenous lipid antigen binding (1); exogenous lipid antigen binding (1)
Aspect: molecular function
Evidence codes: IBA biological aspect of ancestor; IDA direct assay; ISO sequence orthology

Genes annotated directly (2):
- Cd1d1 (CD1d1 antigen): enables, ISO
- Psap (prosaposin): enables, IDA PMID:14684827; IBA
